microRNA set: MRPS18B
Species: Homo sapiens
Database: miEAA, miRTarBase mature

microRNAs (19):
- hsa-miR-219a-1-3p
- hsa-miR-26b-5p
- hsa-miR-320a-3p
- hsa-miR-320b
- hsa-miR-320c
- hsa-miR-320d
- hsa-miR-3529-5p
- hsa-miR-379-5p
- hsa-miR-4429
- hsa-miR-4445-3p
- hsa-miR-4451
- hsa-miR-4650-3p
- hsa-miR-4682
- hsa-miR-484
- hsa-miR-548al
- hsa-miR-548e-5p
- hsa-miR-571
- hsa-miR-615-3p
- hsa-miR-8077
